Organism: Homo sapiens
Source: Harmonizome dataset Allen Brain Atlas Adult Human Brain Tissue Gene Expression Profiles
Set type: tissue
Association: gene-tissue associations by differential expression of gene across tissues
Measurement: gene expression by microarray

High expression (115):
KRT5, C5orf34, METTL21C, ARL4D, ENSAP3, VPS13D, RTN4IP1, LDHC, PRAP1, MEDAG, TUBAP2, CALHM2, PIP4K2C, TEX29, SEC16B, AMN1, PTH2R, MORF4, EIF4A1P4, SPDEF, TOLLIP, DCK, SLC25A26, MCOLN1, ENDOV,
FAM234B, SUMO1P1, WDR46, IER5, HLF, MTX2, CDKN2D, SERINC3, FGF22, GAST, SENP2, ASGR2, EIF3IP1, PSMC6, KLK5, MOAP1, NDEL1, SLC4A1AP, IGFBP2, BNIP3, CLTC, PNMA6A, CUL2, AARS1, GOLGA5,
THOC7, FAM24A, MCTP2, CYP26A1, VTI1B, STX19, MRPL18, ETF1, HBE1, DNAJA2, MAP2K1, LOC729680, MYO5BP2, HAUS7, BECN1, BAIAP2L2, LSM10, UBE2QL1, GSDME, ARMCX3, ADORA1, PPP1R21, ARPC1A, TIMM17A, ATG5,
FXYD7, COPS7A, PSMC1P4, BRK1, BHMT, CCDC68, DHRS7B, SATB2-AS1, MYSM1, TUBA4A, BABAM1, BCL7B, NOS2, TNNT2, MTIF2, OR52K2, ABCG5, IQCB1, CLDN20, NRDC, TM7SF3, LYRM4, AHSA1, SNX3, COMMD10,
LOC643997, PRPS2, TUBG2, MED10, RTN4, CERS6, LAMA2, UMODL1-AS1, RTN1, YARS2, NDUFAF1, TUBA1A, MTCH1, PSMG3, MANBAL

Low expression (213):
CST2, LEMD2, RIPK1, SPG11, HDHD5-AS1, XKR8, TGIF2, FRG2C, ADIG, RNF212, AUTS2, DCANP1, FAM74A1, IL18BP, NFATC2, LINC02078, TRABD2B, CCDC157, CEACAM22P, ATP6V0E2-AS1, DNAI1, BMP5, RFX2, TRIM61, LOC730183,
EYA3, POU4F1, LGALS13, DHTKD1, ARHGAP30, NR0B2, CA12, LIX1L, UNKL, DEFB130A, LMNTD2, IL4I1, NECAP2, LRP1, ZNF275, SLC10A1, SLC22A6, PCDHGB2, GRTP1, H2AB2, ANKRD52, METTL2A, CPSF7, PYGO1, B4GALNT2,
LRPPRC, ZNF311, BTBD17, TTR, WASHC2C, ZNF662, TXLNGY, NOBOX, POU2F2, VAMP5, SGMS2, TXNDC15, PTBP1, FLT3LG, ZNF90, AKNA, EMP3, ZNF621, FXYD1, QSOX2, PATL1, KHSRP, KPLCE, CTPS2, PCBD2,
SLC13A4, RPRD2, NOP14-AS1, IKBKB, PCDHGC3, GPR84, SNX12, DENND2C, SPATA1, PMS2P5, CDH15, PDCD4-AS1, ANTXR1, SLC39A12-AS1, TMEM238, KMT2A, HCAR3, PCDHA13, AXL, DDX59, SMOX, MECP2, ABL1, TAS1R1, C1orf174,
KLKB1, PSKH1, SLC35F5, TXLNA, TNK1, NRDE2, MCM3, IFT52, NRL, TTLL10, SLC22A11, GAL3ST2, PITX2, MARVELD1, LONRF3, SLC50A1, NOP14, N4BP1, MINPP1, ARMH3, KCNK17, MIR646HG, FBXW8, NEBL, SLC22A5,
OCLM, GPATCH2L, CLDN6, FAM9B, PHKA1, ATP1B2, ZNF93, ZNF586, SOS1, SMO, GPR75, OS9, SKOR1, PLCD1, ZNF296, WFS1, DNMT3A, FMO5, METTL15, ASB10, UBE2E1, RPN2, SMCP, LRRC37A6P, ATXN3L,
UBE2J1, SDE2, DNM1P46, ZFP3, LINC01588, SPDYA, CST7, ERC1, DNAI2, SHPK, CD209, IL36A, ZNF532, RBMY1A1, G6PC3, CEL, PCNX3, NR6A1, PCDHGB7, WNK4, POLR2J, CNOT1, OTP, GUCD1, ARPIN,
RBL1, RNF187, PGM5, NOD2, ZNF157, TUBB2B, ERLIN2, DTNA, TFAP2A, SDC2, ZNF423, UTP20, LINC01120, SLC4A11, ZNF491, NTF3, CLEC10A, UBD, MLC1, RBM6, KMT2C, ATP1B4, ZBTB42, ZNF333, IGHG4,
PLEKHO2, ZCCHC10, LIG3, FIRRM, HSPB9, LIN28A, TMEM43, PCDHGA3, CASP12, CDKN2AIP, CNOT4, RNF217, LILRB2

Set: inferior frontal gyrus, triangular part, left
